Nicolaides-Baraitser syndrome
Rattus norvegicus, Rat Genome Database disease ontology annotations

A syndrome that is characterized by severely impaired intellectual development, early-onset seizures, short stature, dysmorphic facial features, and sparse hair and that has material basis in heterozygous mutation in the SMARCA2 gene on chromosome 9p24.

Identifier: DOID:0081441
Synonyms: intellectual disability-sparse hair-brachydactyly syndrome; NBS; NCBRS; sparse hair and mental retardation; sparse hair-impaired intellectual development syndrome
Parent terms: is a autosomal dominant disease; is a intellectual disability; is a syndrome; is a hypotrichosis; is a Congenital Foot Deformities; is a Facies
Evidence codes: ISO sequence orthology

Genes annotated directly (2):
- Smarca2 (SWI/SNF related BAF chromatin remodeling complex subunit ATPase 2): ISO from OMIM; ISO from ClinVar PMID:17576681; ISO from CTD PMID:22366787
- Arid1b (AT-rich interaction domain 1B): ISO from ClinVar PMID:25741868
